NMRK1 (Homo sapiens): relations recorded in curated interaction databases

NMRK1 interacts with APP (BioGRID) [PMID 21832049]; DDX39A (BioGRID) [PMID 32393512]; INCA1 (IntAct/BioGRID) [PMID 32296183]; KCTD21 (IntAct/BioGRID) [PMID 32296183]; REL (IntAct/BioGRID) [PMID 32296183]; TAX1BP1 (IntAct/BioGRID) [PMID 25416956, 32296183].